Organism: Homo sapiens
Source: Human Protein Atlas (part 1 of 2)

Genes (714):
- A1BG: (cell type enhanced, 3.6 nCPM)
- A4GALT (alpha 1,4-galactosyltransferase (P1PK blood group)): (cell type enhanced, 10.5 nCPM)
- ABCC1: (cell type enhanced, 72.1 nCPM)
- ABO: (cell type enhanced, 120.0 nCPM)
- ABTB2: (cell type enhanced, 1082.9 nCPM)
- AC011043.1: (cell type enhanced, 13.1 nCPM)
- ACACA: (cell type enhanced, 184.7 nCPM)
- ACADL (acyl-CoA dehydrogenase long chain): (cell type enhanced, 96.9 nCPM)
- ACOT12: (cell type enhanced, 18.9 nCPM)
- ACOT4: (cell type enhanced, 1.0 nCPM)
- ACTN4: (cell type enhanced, 209.1 nCPM)
- ACTR3C: (cell type enhanced, 143.6 nCPM)
- ADAMTS13: (cell type enhanced, 10.1 nCPM)
- ADAMTS16: (cell type enhanced, 69.2 nCPM)
- ADGRF1: (cell type enhanced, 160.2 nCPM)
- ADGRL1: (cell type enhanced, 22.1 nCPM)
- ADHFE1: (cell type enhanced, 26.9 nCPM)
- AFAP1L2 (actin filament associated protein 1 like 2): (cell type enhanced, 135.6 nCPM)
- AFF1: (cell type enhanced, 1628.5 nCPM)
- AFMID: (cell type enhanced, 173.1 nCPM)
- AGAP5: (cell type enhanced, 10.9 nCPM)
- AGAP6: (cell type enhanced, 27.6 nCPM)
- AGAP9 (ArfGAP with GTPase domain, ankyrin repeat and PH domain 9): (cell type enhanced, 34.9 nCPM)
- AGPAT1 (1-acylglycerol-3-phosphate O-acyltransferase 1): (cell type enhanced, 11.3 nCPM)
- AGRN: (cell type enhanced, 83.1 nCPM)
- AJAP1: (cell type enhanced, 30.2 nCPM)
- AKT3: (cell type enhanced, 521.8 nCPM)
- ALDH8A1: (cell type enhanced, 46.7 nCPM)
- ALKBH6: (cell type enhanced, 4.2 nCPM)
- ANAPC10: (cell type enhanced, 53.7 nCPM)
- ANK3: (cell type enhanced, 2941.0 nCPM)
- ANKRD45 (ankyrin repeat domain 45): (cell type enhanced, 12.9 nCPM)
- AOC1: (cell type enhanced, 100.3 nCPM)
- APCDD1L: (cell type enhanced, 15.1 nCPM)
- AQP2: (cell type enriched, 1012.5 nCPM)
- ARHGAP11A: (cell type enhanced, 1.4 nCPM)
- ARHGAP11B: (cell type enhanced, 9.6 nCPM)
- ARHGAP17: (cell type enhanced, 49.2 nCPM)
- ARHGAP27: (cell type enhanced, 16.4 nCPM)
- ARHGAP6: (cell type enhanced, 571.2 nCPM)
- ARHGEF10L: (cell type enhanced, 236.6 nCPM)
- ARHGEF5: (cell type enhanced, 15.1 nCPM)
- ARL14EPL: (cell type enhanced, 3.2 nCPM)
- ARL17A: (cell type enhanced, 38.5 nCPM)
- ARL17B: (cell type enhanced, 136.4 nCPM)
- ARMC7: (cell type enhanced, 56.7 nCPM)
- ARMCX5: (group enriched, 5.4 nCPM)
- ARMCX6: (cell type enhanced, 9.8 nCPM)
- ARRDC1: (cell type enhanced, 59.1 nCPM)
- ARSJ: (cell type enhanced, 84.4 nCPM)
- ASAP3: (cell type enhanced, 38.8 nCPM)
- ASF1B: (cell type enhanced, 2.6 nCPM)
- ASPA: (cell type enhanced, 82.8 nCPM)
- ATAT1: (cell type enhanced, 16.2 nCPM)
- ATF6B: (cell type enhanced, 34.2 nCPM)
- ATP6V0A4: (cell type enhanced, 182.8 nCPM)
- AVPR2: (group enriched, 15.2 nCPM)
- B3GALT4: (cell type enhanced, 11.2 nCPM)
- B3GALT5: (cell type enhanced, 42.3 nCPM)
- B4GALNT2: (cell type enhanced, 50.5 nCPM)
- BCAP29: (cell type enhanced, 41.4 nCPM)
- BCAR1 (BCAR1 scaffold protein, Cas family member): (cell type enhanced, 29.6 nCPM)
- BCL2L14: (cell type enhanced, 27.3 nCPM)
- BDH1: (cell type enhanced, 30.9 nCPM)
- BICC1: (cell type enhanced, 1044.1 nCPM)
- BLNK: (cell type enhanced, 215.1 nCPM)
- BMPR1B: (cell type enhanced, 886.0 nCPM)
- BORCS5: (cell type enhanced, 43.2 nCPM)
- BORCS8-MEF2B: (group enriched, 4.7 nCPM)
- BTBD7: (cell type enhanced, 172.7 nCPM)
- C1GALT1C1: (cell type enhanced, 9.5 nCPM)
- C1RL: (cell type enhanced, 41.7 nCPM)
- C2: (cell type enhanced, 8.3 nCPM)
- C3orf52: (cell type enhanced, 153.7 nCPM)
- C4orf36: (cell type enhanced, 33.6 nCPM)
- C4orf54: (cell type enhanced, 7.9 nCPM)
- C6orf47: (cell type enhanced, 3.8 nCPM)
- CACFD1: (cell type enhanced, 7.8 nCPM)
- CADPS2: (cell type enhanced, 946.8 nCPM)
- CASP8AP2: (cell type enhanced, 38.8 nCPM)
- CATSPERB: (cell type enhanced, 88.4 nCPM)
- CBY3: (cell type enhanced, 3.1 nCPM)
- CC2D1A: (cell type enhanced, 26.1 nCPM)
- CCDC125: (cell type enhanced, 50.7 nCPM)
- CCDC13: (cell type enhanced, 7.0 nCPM)
- CCDC180: (cell type enhanced, 8.3 nCPM)
- CCDC198: (cell type enhanced, 194.5 nCPM)
- CCDC71L: (cell type enhanced, 4.3 nCPM)
- CCPG1: (cell type enhanced, 141.1 nCPM)
- CCR6 (C-C motif chemokine receptor 6): (cell type enhanced, 2.4 nCPM)
- CDC42: (cell type enhanced, 107.3 nCPM)
- CDC42EP2: (group enriched, 6.8 nCPM)
- CDC42EP5 (CDC42 effector protein 5): (cell type enhanced, 7.3 nCPM)
- CDH16: (cell type enhanced, 177.7 nCPM)
- CDK3: (cell type enhanced, 4.0 nCPM)
- CDKL1: (cell type enhanced, 234.7 nCPM)
- CDKL3: (cell type enhanced, 32.3 nCPM)
- CDR2: (cell type enhanced, 217.3 nCPM)
- CDSN: (cell type enhanced, 1.3 nCPM)
- CEP43 (centrosomal protein 43): (cell type enhanced, 70.9 nCPM)
- CEP63: (cell type enhanced, 44.0 nCPM)
- CFB: (cell type enhanced, 3.5 nCPM)
- CHD1L (chromodomain helicase DNA binding protein 1 like): (cell type enhanced, 43.6 nCPM)
- CHRFAM7A: (group enriched, 4.6 nCPM)
- CHRNB1: (cell type enhanced, 3.2 nCPM)
- CHTF8: (cell type enhanced, 15.8 nCPM)
- CLDN12: (cell type enhanced, 28.4 nCPM)
- CLDN23: (cell type enhanced, 1.2 nCPM)
- CLDN8: (cell type enhanced, 71.1 nCPM)
- CLK2: (cell type enhanced, 17.3 nCPM)
- CLN3 (CLN3 lysosomal/endosomal transmembrane protein, battenin): (cell type enhanced, 9.3 nCPM)
- CLTRN: (cell type enhanced, 5.0 nCPM)
- CNKSR3: (cell type enhanced, 93.1 nCPM)
- CNTNAP3B: (cell type enhanced, 86.1 nCPM)
- CNTNAP4: (cell type enhanced, 1.9 nCPM)
- COBLL1 (cordon-bleu WH2 repeat protein like 1): (cell type enhanced, 1811.1 nCPM)
- COG5: (cell type enhanced, 222.7 nCPM)
- COL26A1: (cell type enhanced, 35.1 nCPM)
- COL4A4: (cell type enhanced, 332.6 nCPM)
- COL4A6: (cell type enhanced, 91.0 nCPM)
- COLEC10: (cell type enhanced, 20.9 nCPM)
- COQ8A: (cell type enhanced, 24.3 nCPM)
- COX15: (cell type enhanced, 25.8 nCPM)
- CPAMD8: (cell type enhanced, 120.0 nCPM)
- CPNE7: (cell type enhanced, 22.4 nCPM)
- CRELD1 (CRELD disulfide isomerase 1): (cell type enhanced, 18.8 nCPM)
- CRK: (cell type enhanced, 48.8 nCPM)
- CRLS1: (cell type enhanced, 47.0 nCPM)
- CRYBG1: (cell type enhanced, 545.8 nCPM)
- CTAGE1: (group enriched, 2.5 nCPM)
- CTIF: (cell type enhanced, 54.4 nCPM)
- CTNND1: (cell type enhanced, 105.3 nCPM)
- CTSO: (cell type enhanced, 14.0 nCPM)
- CTTN: (cell type enhanced, 134.9 nCPM)
- CYFIP2: (cell type enhanced, 363.8 nCPM)
- CYS1: (cell type enhanced, 97.5 nCPM)
- CYSLTR2: (cell type enhanced, 29.8 nCPM)
- DAPK1: (cell type enhanced, 550.9 nCPM)
- DCAF15: (cell type enhanced, 11.2 nCPM)
- DCAF7 (DDB1 and CUL4 associated factor 7): (cell type enhanced, 75.6 nCPM)
- DCDC2: (cell type enhanced, 385.0 nCPM)
- DDR1: (cell type enhanced, 49.2 nCPM)
- DDX51: (cell type enhanced, 8.5 nCPM)
- DECR2 (2,4-dienoyl-CoA reductase 2): (cell type enhanced, 4.2 nCPM)
- DEMA1: (cell type enhanced, 12.4 nCPM)
- DENND11: (cell type enhanced, 31.3 nCPM)
- DET1 (DET1 partner of COP1 E3 ubiquitin ligase): (cell type enhanced, 26.7 nCPM)
- DHFR: (cell type enhanced, 228.4 nCPM)
- DHRS1: (cell type enhanced, 13.2 nCPM)
- DHRS4L2: (cell type enhanced, 8.8 nCPM)
- DLG5 (discs large MAGUK scaffold protein 5): (cell type enhanced, 56.6 nCPM)
- DNAAF4 (dynein axonemal assembly factor 4): (cell type enhanced, 71.9 nCPM)
- DNAJA3: (cell type enhanced, 24.1 nCPM)
- DNAJC28 (DnaJ heat shock protein family (Hsp40) member C28): (cell type enhanced, 2.6 nCPM)
- DOC2B: (cell type enhanced, 58.2 nCPM)
- DUS4L: (cell type enhanced, 9.7 nCPM)
- DUSP16: (cell type enhanced, 68.6 nCPM)
- DUSP8: (cell type enhanced, 4.1 nCPM)
- DYRK1B: (cell type enhanced, 7.1 nCPM)
- EBP (EBP cholestenol delta-isomerase): (cell type enhanced, 8.8 nCPM)
- EEF2K: (cell type enhanced, 50.0 nCPM)
- EEFSEC: (cell type enhanced, 49.7 nCPM)
- EGLN1: (cell type enhanced, 81.8 nCPM)
- EIF4E3: (cell type enhanced, 18.8 nCPM)
- EMX1 (empty spiracles homeobox 1): (group enriched, 103.8 nCPM)
- EMX2: (cell type enhanced, 128.7 nCPM)
- ENAM: (cell type enhanced, 3.1 nCPM)
- ENSG00000250349: (group enriched, 45.2 nCPM)
- ENSG00000250424: (cell type enhanced, 1.6 nCPM)
- ENSG00000251357: (cell type enhanced, 2.7 nCPM)
- ENSG00000254692: (group enriched, 15.0 nCPM)
- ENSG00000259066: (cell type enhanced, 4.5 nCPM)
- ENSG00000259371: (group enriched, 2.0 nCPM)
- ENSG00000261832: (cell type enhanced, 3.9 nCPM)
- ENSG00000267179: (cell type enhanced, 7.7 nCPM)
- ENSG00000269547: (cell type enhanced, 1.7 nCPM)
- ENSG00000281039: (cell type enhanced, 27.1 nCPM)
- ENSG00000283149: (cell type enhanced, 6.9 nCPM)
- ENSG00000284773: (cell type enhanced, 6.9 nCPM)
- ENSG00000285085: (cell type enhanced, 2.4 nCPM)
- ENSG00000285330: (cell type enhanced, 6.5 nCPM)
- ENTREP3: (cell type enhanced, 6.1 nCPM)
- EPHA1: (cell type enhanced, 5.0 nCPM)
- EPOR (erythropoietin receptor): (cell type enhanced, 47.2 nCPM)
- ERI1: (cell type enhanced, 30.1 nCPM)
- EVPLL: (cell type enhanced, 6.7 nCPM)
- EXOSC4: (cell type enhanced, 2.9 nCPM)
- EYA4: (cell type enhanced, 717.4 nCPM)
- FAM167A: (cell type enhanced, 6.1 nCPM)
- FAM169A: (cell type enhanced, 182.0 nCPM)
- FAM20A (FAM20A golgi associated secretory pathway pseudokinase): (cell type enhanced, 318.1 nCPM)
- FAM20C: (cell type enhanced, 140.2 nCPM)
- FAM220A: (cell type enhanced, 3.1 nCPM)
- FAM50B: (cell type enhanced, 2.0 nCPM)
- FAM81A: (cell type enhanced, 160.1 nCPM)
- FAM86B1: (cell type enhanced, 2.5 nCPM)
- FAN1: (cell type enhanced, 32.2 nCPM)
- FBXO17: (cell type enhanced, 34.7 nCPM)
- FER1L5: (cell type enhanced, 20.0 nCPM)
- FHOD3: (cell type enhanced, 410.9 nCPM)
- FKBP2: (cell type enhanced, 32.5 nCPM)
- FKBPL (FKBP prolyl isomerase like): (cell type enhanced, 1.2 nCPM)
- FNDC9: (cell type enhanced, 1.3 nCPM)
- FOXO6: (cell type enhanced, 2.8 nCPM)
- FRAS1: (cell type enhanced, 654.3 nCPM)
- FREM1: (cell type enhanced, 201.9 nCPM)
- FREM2 (FRAS1 related extracellular matrix 2): (cell type enhanced, 99.7 nCPM)
- FRK (fyn related Src family tyrosine kinase): (cell type enhanced, 137.2 nCPM)
- FXYD3: (cell type enhanced, 15.3 nCPM)
- FXYD4: (group enriched, 521.2 nCPM)
- FYB2: (cell type enhanced, 419.5 nCPM)
- GABRA2: (cell type enhanced, 98.4 nCPM)
- GALNT9: (cell type enhanced, 8.3 nCPM)
- GATA3: (cell type enhanced, 458.5 nCPM)
- GCNT3: (cell type enhanced, 127.4 nCPM)
- GCSAM (germinal center associated signaling and motility): (cell type enhanced, 3.3 nCPM)
- GGACT: (cell type enhanced, 33.9 nCPM)
- GLDC: (cell type enhanced, 90.1 nCPM)
- GLIS2: (cell type enhanced, 28.4 nCPM)
- GLIS3: (cell type enhanced, 1210.0 nCPM)
- GLS: (cell type enhanced, 812.4 nCPM)
- GLS2: (group enriched, 7.7 nCPM)
- GOLGA6L4: (cell type enhanced, 3.4 nCPM)
- GOLGA8H: (cell type enhanced, 1.8 nCPM)
- GOLGA8M: (cell type enhanced, 4.5 nCPM)
- GOLGA8N: (cell type enhanced, 5.8 nCPM)
- GP6 (glycoprotein VI platelet): (cell type enhanced, 8.4 nCPM)
- GPER1: (cell type enhanced, 15.9 nCPM)
- GPR39: (cell type enhanced, 129.5 nCPM)
- GPRASP1 (G protein-coupled receptor associated sorting protein 1): (cell type enhanced, 9.9 nCPM)
- GPRASP3: (cell type enhanced, 10.9 nCPM)
- GREB1L: (cell type enhanced, 426.3 nCPM)
- GREM1: (group enriched, 49.3 nCPM)
- GRIP1: (cell type enhanced, 3017.4 nCPM)
- GSTT2B: (cell type enhanced, 5.6 nCPM)
- GTF2H2: (cell type enhanced, 21.3 nCPM)
- GTF2H2C (GTF2H2 family member C): (cell type enhanced, 33.4 nCPM)
- GTF2IRD2: (cell type enhanced, 39.1 nCPM)
- HCN3: (cell type enhanced, 2.6 nCPM)
- HDAC8: (cell type enhanced, 201.8 nCPM)
- HERC2: (cell type enhanced, 175.0 nCPM)
- HHAT: (cell type enhanced, 52.9 nCPM)
- HIF1A: (cell type enhanced, 611.8 nCPM)
- HIGD1C: (cell type enhanced, 3.6 nCPM)
- HIP1: (cell type enhanced, 537.3 nCPM)
- HIP1R: (cell type enhanced, 125.1 nCPM)
- HLA-DOA: (cell type enhanced, 3.9 nCPM)
- HNF1B: (group enriched, 170.1 nCPM)
- HNRNPA1L2: (cell type enhanced, 1.9 nCPM)
- HOXB3 (homeobox B3): (cell type enhanced, 354.9 nCPM)
- HOXB6: (cell type enhanced, 2.7 nCPM)
- HOXD10: (cell type enhanced, 96.0 nCPM)
- HOXD11: (cell type enhanced, 4.0 nCPM)
- HOXD3: (cell type enhanced, 138.1 nCPM)
- HOXD9: (cell type enhanced, 28.1 nCPM)
- HS3ST5: (cell type enhanced, 341.7 nCPM)
- HS6ST1: (cell type enhanced, 242.1 nCPM)
- HSD11B2: (cell type enhanced, 212.4 nCPM)
- HSF1: (cell type enhanced, 45.4 nCPM)
- HUNK: (cell type enhanced, 95.8 nCPM)
- IBTK: (cell type enhanced, 94.7 nCPM)
- IER3: (cell type enhanced, 82.6 nCPM)
- IFNE: (cell type enhanced, 2.1 nCPM)
- IFRD1: (cell type enhanced, 45.5 nCPM)
- IL17RC (interleukin 17 receptor C): (cell type enhanced, 10.7 nCPM)
- IL1RAPL2: (cell type enhanced, 492.7 nCPM)
- IL27RA (interleukin 27 receptor subunit alpha): (cell type enhanced, 4.6 nCPM)
- INO80D: (cell type enhanced, 79.1 nCPM)
- INPP5J: (cell type enhanced, 30.2 nCPM)
- INTS3: (cell type enhanced, 48.0 nCPM)
- IPCEF1 (interaction protein for cytohesin exchange factors 1): (cell type enhanced, 104.9 nCPM)
- IPO4: (cell type enhanced, 1.5 nCPM)
- IQANK1: (cell type enhanced, 34.5 nCPM)
- IQUB: (cell type enhanced, 79.9 nCPM)
- IRF6: (cell type enhanced, 14.5 nCPM)
- ITCH: (cell type enhanced, 188.9 nCPM)
- ITGB6: (cell type enhanced, 170.9 nCPM)
- ITPK1: (cell type enhanced, 183.9 nCPM)
- KANSL1: (cell type enhanced, 519.6 nCPM)
- KAT6B: (cell type enhanced, 171.2 nCPM)
- KAZN: (cell type enhanced, 1885.9 nCPM)
- KBTBD4: (cell type enhanced, 4.6 nCPM)
- KCNC3: (cell type enhanced, 55.2 nCPM)
- KCNJ16: (cell type enhanced, 554.4 nCPM)
- KCNJ3: (cell type enhanced, 237.3 nCPM)
- KCNK13: (cell type enhanced, 74.2 nCPM)
- KCNK3: (cell type enhanced, 92.7 nCPM)
- KCNMB4: (cell type enhanced, 92.3 nCPM)
- KCP: (cell type enhanced, 149.0 nCPM)
- KCTD11: (cell type enhanced, 1.4 nCPM)
- KIAA1549: (cell type enhanced, 114.0 nCPM)
- KIF12: (cell type enhanced, 58.5 nCPM)
- KIF26B: (cell type enhanced, 477.6 nCPM)
- KITLG (KIT ligand): (cell type enhanced, 269.3 nCPM)
- KIZ: (cell type enhanced, 252.8 nCPM)
- KLF13: (cell type enhanced, 54.7 nCPM)
- KLHDC7A: (cell type enhanced, 7.2 nCPM)
- KLHL14: (cell type enhanced, 74.7 nCPM)
- KLHL8: (cell type enhanced, 310.2 nCPM)
- KLKB1: (cell type enhanced, 19.6 nCPM)
- KLRG2: (cell type enhanced, 35.4 nCPM)
- KRIT1: (group enriched, 82.8 nCPM)
- KSR2: (cell type enhanced, 737.2 nCPM)
- KYAT1: (cell type enhanced, 29.5 nCPM)
- L1CAM: (cell type enhanced, 41.0 nCPM)
- L3MBTL1: (cell type enhanced, 24.0 nCPM)
- LAT: (cell type enhanced, 6.7 nCPM)
- LENG8: (cell type enhanced, 70.3 nCPM)
- LENG9: (cell type enhanced, 3.1 nCPM)
- LHX1: (group enriched, 96.3 nCPM)
- LINC02210-CRHR1: (group enriched, 20.8 nCPM)
- LINGO1: (cell type enhanced, 305.4 nCPM)
- LIPC: (cell type enhanced, 76.9 nCPM)
- LOXL4: (cell type enhanced, 29.9 nCPM)
- LRBA: (cell type enhanced, 1611.7 nCPM)
- LRCH4: (cell type enhanced, 13.7 nCPM)
- LRP11: (cell type enhanced, 20.5 nCPM)
- LRP6: (cell type enhanced, 72.0 nCPM)
- LRRC19: (cell type enhanced, 24.5 nCPM)
- LRRC37A2: (cell type enhanced, 38.0 nCPM)
- LRRC37A3: (cell type enhanced, 184.7 nCPM)
- LRRC57: (cell type enhanced, 8.8 nCPM)
- LRRC61: (cell type enhanced, 14.0 nCPM)
- LRRD1: (cell type enhanced, 1.6 nCPM)
- LSM14A (LSM14A mRNA processing body assembly factor): (cell type enhanced, 164.7 nCPM)
- LTB4R: (cell type enhanced, 2.7 nCPM)
- LYPD6B: (cell type enhanced, 302.2 nCPM)
- M1AP: (cell type enhanced, 27.7 nCPM)
- MAD1L1: (cell type enhanced, 72.5 nCPM)
- MAMDC2: (cell type enhanced, 86.9 nCPM)
- MAML1: (cell type enhanced, 23.5 nCPM)
- MANSC1: (cell type enhanced, 18.4 nCPM)
- MAP3K15: (cell type enhanced, 76.7 nCPM)
- MAP3K21 (mitogen-activated protein kinase kinase kinase 21): (cell type enhanced, 166.2 nCPM)
- MARVELD2: (cell type enhanced, 21.7 nCPM)
- MAZ: (cell type enhanced, 10.4 nCPM)
- MBOAT7: (cell type enhanced, 39.8 nCPM)
- MC1R: (cell type enhanced, 4.3 nCPM)
- MCM8: (cell type enhanced, 15.3 nCPM)
- MCRIP1: (cell type enhanced, 15.0 nCPM)
- MDC1: (cell type enhanced, 19.8 nCPM)
- MECOM: (cell type enhanced, 4488.7 nCPM)
- MED18: (cell type enhanced, 2.8 nCPM)
- MED20: (cell type enhanced, 3.9 nCPM)
- MED22: (cell type enhanced, 6.0 nCPM)
- METRNL: (cell type enhanced, 21.8 nCPM)
- METTL9: (cell type enhanced, 58.4 nCPM)
- MFHAS1: (cell type enhanced, 187.2 nCPM)
- MGAM: (cell type enhanced, 91.2 nCPM)
- MGAT4B: (cell type enhanced, 17.4 nCPM)
- MICA: (cell type enhanced, 24.6 nCPM)
- MIEF2: (cell type enhanced, 7.1 nCPM)
- MLLT6: (cell type enhanced, 71.0 nCPM)
- MMP11: (cell type enhanced, 1.0 nCPM)

Gene class: Elevated expression in Renal collecting duct principal cells (cell type)
